Organism: Homo sapiens
Source: Enrichr library Rare Diseases GeneRIF ARCHS4 Predictions
Set type: genes associated with a disease
Resource: https://www.ncbi.nlm.nih.gov/gene/about-generif

Genes (200):
AC156455.2, ADAMTSL3, ADGB, ADGRD2, AGBL2, AGO3, AK7, AP006285.1, AP006285.2, AP4S1, ARMC3, ASB3, C17orf75, C2orf81, C2orf92, C4orf36, CA5A, CATIP, CATSPERG, CC2D2A, CCDC122, CCDC146, CCDC150, CCDC30, CCDC40,
CDHR4, CEP112, CEP126, CFAP206, CFAP221, CFAP263, CFAP43, CFAP46, CFAP52, CFAP54, CFAP65, CFAP69, CFAP70, CFAP74, CFAP91, CFAP92, CHST6, CMB9-22P13.1, CNR2, CRX, CTC-281F24.3, CTD-2521M24.4, DCDC1, DNAAF1, DNAH12,
DNAH2, DNAH3, DNAH6, DNAH7, DNAH9, DNAL1, DNALI1, DRC1, DRC3, DRC8, DRC9, DYNC2LI1, DZANK1, EFCAB11, EFCAB12, EFCAB6, EFHB, EFHC1, EPB41L4A, ERCC4, FAM221A, FAM227A, FAM228B, FANK1, FBXO48,
FHAD1, FOXL2NB, FZD3, GABPB2, GNRHR2, GRAMD4P3, GSTO2, GTF2IRD2, HCAR1, HERC2P5, HERC2P8, HINFP, HNRNPA1P54, HOATZ, HTN1, HYDIN, IFT22, IFT38, IFT81, INTU, KB-1980E6.2, KIAA2012, KIF6, LHFPL5, LINC02210,
LRRC74B, LRRIQ1, LRTOMT, MARVELD2, MCF2L2, MDH1B, MORN3, MPV17L, MYCBPAP, NCMAP, NEK5, NPFFR1, NPHP1, NWD1, ODF2L, OLA1P3, OPRD1, P2RX5-TAX1BP3, PAAF1, PACRGL, PCDHA4, PCDHB1, PDE6A, PDZD7, PGBD4,
PGM5P2, PKD1L2, PLEKHA5, PPIL6, RFX3, RILPL1, RNFT2, RP11-111M22.2, RP11-15G8.1, RP11-307A17.2, RP5-1000K24.2, RPAIN, RPAP2, RPGRIP1L, RPS6KA5, RSPH10B, RSPH10B2, RSPH3, SAG, SANBR, SLC25A16, SLC35E3, SPAG16, SPAG6, SPATA17,
SPATA6L, SPEF2, SRGAP3, STK33, STMND1, STPG1, SUZ12P1, TCF23, TCTN1, TCTN2, TEKT2, TEX9, TIPE1, TMEM212, TMEM213, TMEM231, TMEM232, TMEM67, TMEM68, TOGARAM2, TRIM72, TRIM73, TSLIG3C, TSPAN19, TTLL9,
USHBP1, VWA3A, VWA3B, WDR93, WTIP, YWHAQP5, ZBBX, ZBTB8A, ZBTB8B, ZDHHC15, ZMYND10, ZNF26, ZNF273, ZNF347, ZNF382, ZNF397, ZNF519, ZNF527, ZNF626, ZNF674, ZNF713, ZNF793, ZNF8, ZNF814, ZNF891

Set: Senior Loken Syndrome
